# Tympanosclerosis

Organism: Homo sapiens
Source: Human Phenotype Ontology gene annotations

A stiffening of the tympanic membrane due to calcification, typically presents as white plaque-like lesions, involving discrete regions of the tympanic membrane and/or middle ear.

Genes with this phenotype in their diseases (1):
- AIRE (autoimmune regulator): autoimmune polyendocrine syndrome type 1 (OMIM:240300, 22/68)

Identifier: HP:0020123
Synonyms: Tympanic calcification
Parent terms: is a Abnormal middle ear morphology
